PMC5596436 F7
Homo sapiens, Enrichr library PFOCR Pathways 2023

Study: PMC5596436
Set type: genes read from a pathway figure of a published paper
Resource: https://pfocr.wikipathways.org/

Genes (11):
SMC3, PCNA, CDC6, CDK1, MDM2, CDK2, SKP2, BUB3, SMAD3, CDC7, CDK7
